Organism: Caenorhabditis elegans
Source: WormBase anatomy annotations

Genes expressed here (7):
- hlh-1 (Myoblast determination protein 1 homolog): WBPaper00001358
- hlh-2 (Helix-loop-helix protein hlh-2): WBPaper00002826
- pes-1 (Forkhead box protein pes-1): WBPaper00001926
- hnd-1 (Hand transcription factor 1): WBPaper00040986; WBPaper00006002
- ceh-13 (Homeobox protein ceh-13): WBPaper00002941; WBPaper00003508
- fkh-2 (Forkhead box protein fkh-2): WBPaper00004461
- pal-1 (Homeobox protein pal-1): WBPaper00004499

Genes expressed here: WBPaper00040986 (8):
- aptf-4 (Transcription factor aptf-4)
- B0310.2 (C2H2-type domain-containing protein;Putative zinc finger protein B0310.2)
- egl-27 (Egg-laying defective protein 27;GATA-type domain-containing protein)
- nhr-2 (Nuclear hormone receptor family member nhr-2)
- ref-1 (Regulator of fusion ref-1)
- sdc-2 (Sex determination and dosage compensation protein sdc-2)
- sup-37 (C2H2-type domain-containing protein)
- tbx-11 (Putative T-box protein 11)

Structure: Da
embryonic cell
Identifier: WBbt:0006512
Parent terms: is a embryonic cell
